# urea

Organism: Homo sapiens
Source: Harmonizome dataset GeneRIF Biological Term Annotations
Set type: biological term
Association: gene-biological term associations from literature-supported statements describing functions of genes
Measurement: association by literature curation

A carbonyl group with two C-bound amine groups. (Chemical Entities of Biological Interest Ontology, CHEBI_16199)

Genes (38):
ADAMTS13 AGMAT AGXT ALB AMBP AQP3 AQP9 ARG1 ARG2 ATM BLVRA CPS1 CRYAB CRYBA1 CST3 DAO EPHA2 F2 GH1 IAPP IL1R1 MAPK14 MPO NAGS OGG1
OTC PAPPA PKD1 POLB PRNP SIRT3 SLC14A1 SLC14A2 SLC1A3 SOCS3 STUB1 TTR VWA1
